# Respiratory Depression

Organism: Homo sapiens
Source: DisGeNET, all sources
Class: Pathologic Function

Score 0.3 or more (13):
- CACNA1S (calcium voltage-gated channel subunit alpha1 S)
- IGF1R (insulin like growth factor 1 receptor)
- MAPT (microtubule associated protein tau)
- MECP2 (methyl-CpG binding protein 2)
- OPRM1 (opioid receptor mu 1)
- PDYN (prodynorphin)
- PLAT (plasminogen activator, tissue type)
- TBCD (tubulin folding cofactor D)
- TRH (thyrotropin releasing hormone)
- SLC23A1 (solute carrier family 23 member 1)
- FBLN5 (fibulin 5)
- IFT80 (intraflagellar transport 80)
- MGME1 (mitochondrial genome maintenance exonuclease 1)

Score 0.1 to 0.3 (11):
- JAG1 (jagged canonical Notch ligand 1)
- CFTR (CF transmembrane conductance regulator)
- COL6A2 (collagen type VI alpha 2 chain)
- GUSB (glucuronidase beta)
- PLOD1 (procollagen-lysine,2-oxoglutarate 5-dioxygenase 1)
- SCNN1A (sodium channel epithelial 1 subunit alpha)
- SCNN1B (sodium channel epithelial 1 subunit beta)
- SCNN1G (sodium channel epithelial 1 subunit gamma)
- TTN (titin)
- DNAH11 (dynein axonemal heavy chain 11)
- TTN-AS1 (TTN antisense RNA 1)

UMLS: C0235063
